bilirubin
Homo sapiens, Harmonizome dataset GeneRIF Biological Term Annotations

A member of the class of biladienes that is a linear tetrapyrrole, product of heme degradation. It is produced in the reticuloendothelial system by the reduction of biliverdin and transported to the liver as a complex with serum albumin. (Chemical Entities of Biological Interest Ontology, CHEBI_16990)

Set type: biological term
Association: gene-biological term associations from literature-supported statements describing functions of genes
Measurement: association by literature curation

Genes (46):
- AFM (afamin)
- SLC10A1 (solute carrier family 10 member 1)
- SLCO1B3 (solute carrier organic anion transporter family member 1B3)
- CYP2A6 (cytochrome P450 family 2 subfamily A member 6)
- PTGDS (prostaglandin D2 synthase)
- SLCO1A2 (solute carrier organic anion transporter family member 1A2)
- UGT1A (UDP glucuronosyltransferase family 1 member A complex locus)
- ABCC1 (ATP binding cassette subfamily C member 1 (ABCC1 blood group))
- IL6 (interleukin 6)
- BGLAP (bone gamma-carboxyglutamate protein)
- UGT1A1 (UDP glucuronosyltransferase family 1 member A1)
- AHR (aryl hydrocarbon receptor)
- UGT1A9 (UDP glucuronosyltransferase family 1 member A9)
- PROC (protein C, inactivator of coagulation factors Va and VIIIa)
- ADIPOQ (adiponectin, C1Q and collagen domain containing)
- APEX1 (apurinic/apyrimidinic endodeoxyribonuclease 1)
- HNF1A (HNF1 homeobox A)
- TBC1D9 (TBC1 domain family member 9)
- ALPP (alkaline phosphatase, placental)
- LGALS3 (galectin 3)
- GOT1 (glutamic-oxaloacetic transaminase 1)
- SAA1 (serum amyloid A1)
- ABCB11 (ATP binding cassette subfamily B member 11)
- NR1I3 (nuclear receptor subfamily 1 group I member 3)
- HMOX1 (heme oxygenase 1)
- SLCO1B1 (solute carrier organic anion transporter family member 1B1)
- AFP (alpha fetoprotein)
- CRP (C-reactive protein)
- YY1 (YY1 transcription factor)
- ABCC2 (ATP binding cassette subfamily C member 2)
- HBA1 (hemoglobin subunit alpha 1)
- TNF (tumor necrosis factor)
- MAPT (microtubule associated protein tau)
- ALPL (alkaline phosphatase, biomineralization associated)
- GSTM1 (glutathione S-transferase mu 1)
- RAF1 (Raf-1 proto-oncogene, serine/threonine kinase)
- BLVRA (biliverdin reductase A)
- G6PD (glucose-6-phosphate dehydrogenase)
- GGT1 (gamma-glutamyltransferase 1)
- ABCB4 (ATP binding cassette subfamily B member 4)
- GSTT1 (glutathione S-transferase theta 1)
- ALB (albumin)
- CST3 (cystatin C)
- IGF1 (insulin like growth factor 1)
- PTEN (phosphatase and tensin homolog)
- S100B (S100 calcium binding protein B)
